# BRSK1 (BR serine/threonine kinase 1)

Organism: Homo sapiens
Source: KEA3, prePPI library
Content: binding partners predicted by PrePPI

Interacting proteins (401):
AMHR2, GRK2, CDK5R2, HIPK4, PRKACB, CNGB1, STK32B, ANKRD34B, FZR1, MAST2, CLSPN, SHC1, CDK13, NPHP4, FOXO4, SNAP91, ESPNL, GNAQ, SPEG, DDR2, RHOB, CDKL2, CLPB, CRB1, GNAT1,
MAP3K14, AGAP1, CDC42BPA, ANK2, LLGL2, BCORL1, MAP3K4, USH1G, BRCC3, GTSE1, PLK5, DYRK2, MACF1, EPHB6, KATNB1, FOXJ1, CDKN2D, CLASP2, NYAP1, NRBP2, NR2F6, CDC14B, KRAS, CABLES1, FAM171A2,
RAPGEF3, TRPC5, EZR, PKMYT1, PHKG1, PPP1R27, SCRIB, IL12B, CAMK2A, UACA, DMPK, DOCK7, CHRNB2, MYO16, CHEK1, OPN1MW, MAPK8IP1, TTBK1, TNKS, NOS1, FOXN3, TICRR, CDK10, NABP1, ASB16,
STK32C, PTPN5, PRKAR2B, CDKL1, GOLGA4, IKBKE, EMX1, TRIB1, MINK1, KCNAB3, MAST4, HIPK2, CLASP1, ANKRD24, DOCK2, CCNO, EGFR, WNT7B, SYNE4, PHLDA3, DYRK1B, ROCK1, FANCD2, CDKN2A, DGKZ,
BUB1, GNAT2, DCLK3, CCND2, PTPN11, PAFAH1B1, LHX5, MAST1, DYRK1A, YWHAE, ROCK2, HSD17B7, CAMKK2, GSK3B, CDC25C, RAB3A, RND2, WNK2, NBN, BRAF, MAP3K20, GSK3A, CCNF, FOXF1, NOTCH3,
GNAO1, PSMD10, SNRK, PITPNM1, GRK4, ANK1, CCNP, NEK11, PAK4, CCNE1, CDKN2B, OBSCN, STK40, LTK, PIM3, CFL1, SFN, MAPK11, PRKCA, LATS1, PSKH2, CLIP3, UNC5A, CAP2, CDC42BPB,
GSG1L, MAP3K13, BRSK2, RINT1, ASPG, AJAP1, FERMT1, PAK1, TESK1, NUAK1, PDE1B, WEE1, TGFB1, EXOC4, CGREF1, NRBP1, MYO3B, PHIP, SDF4, INSRR, PKM, CAMK1G, CDK5, CDC25B, MAP3K12,
TSSK6, PKN3, TTK, NEK3, RPS6KA4, PNCK, RAC3, PTK6, AURKC, HUNK, SCARA3, STK38, CDIP1, CSNK1A1L, PRKAG2, BRCA1, PIM1, GRIN1, ATM, GRK7, WNT1, FGFR2, NEK8, GRK1, PITX3,
ERBIN, CETN1, PRKCG, MOS, PRKAR2A, STK11, TRIO, MAD2L2, PAK5, ABL1, CDC42BPG, PLK1, CAMKV, MARK4, RPS6KB1, STK32A, BARD1, NEK9, SGK2, RPS6KL1, NRK, MAK, CDKN2C, ZW10, SRPK3,
MAPK8IP3, NABP2, PARD6B, ARHGEF11, MIB2, ASB10, PAK3, PHACTR3, SRMS, BSN, CACNA1A, GAS2L2, PRKAR1B, ESPN, RPS6KB2, CAMK1, LLGL1, MAPK1, PRKCI, GUCY2D, CDC42, CAMK2B, KNL1, IGF1R, ASB18,
PKIA, AURKA, PLK4, CCND3, MAD1L1, TSSK1B, CASKIN1, ERN2, PRKCZ, CDK5R1, DLG1, NEK6, TAOK2, TNNI3K, PDPK1, MADD, OOEP, CCND1, SBK2, PPP1R12C, DYNLT1, NLGN3, MAPK12, MAP7, GUCY2F,
DCLK2, PDPK2P, REV1, EPHA8, CABP4, BCL3, NES, DRD2, BUB1B, TP73, PRKCE, CABLES2, GRM6, LMTK1, ANKRD13B, ZWINT, NDE1, CSNK1G1, MYO3A, PRKAA1, LATS2, HRAS, PRKCQ, CCNG2, TFAP4,
LAMA1, SOCS3, NOTCH2, STKLD1, CCNB1, BABAM1, PAK2, CAMKK1, PIK3R4, GRK5, SPN, TRPA1, ATRIP, ERN1, LIMK1, MAP4K2, PPP1R13B, CDK1, MAPK8, LIG4, HIPK1, MARK2, PRICKLE2, ARHGAP23, LIMK2,
TLK2, TRPM1, PARD3, ANKRD65, SHH, MATK, MAPK15, SFRP5, PAK6, ILK, MAP3K10, MAPK4, NOTCH4, CSNK1E, CAMK1D, OMG, TSSK2, GRIK5, APC, PRKCB, KALRN, MYLK2, ANKRD34A, PSKH1, AANAT,
PRKG2, CCNA2, MAP4K5, ELANE, DAPK2, PRKACA, CHRNA4, DBH, SIK1, AAK1, PRKACG, CCNG1, MAPK3, UIMC1, PPP1R16A, DTL, ABTB2, WNT9A, INTS3, KSR1, CCNE2, GNB3, CCNY, TRPC4, CELSR1,
AKT1, CRYAA, MAST3, GRK6, SPDL1, CSNK1D, APBB1, MAPK8IP2, PKN1, MYH9, WEE2, CENPA, CD3G, CDK2, PRKCH, CACNA1F, PRKD1, PRKAA2, CASP3, NIM1K, ANKS3, MAP3K15, ERCC8, APOBEC1, NKD2,
DNMT3B
